Organism: Homo sapiens
Source: Harmonizome dataset HMDB Metabolites of Enzymes
Set type: metabolite
Association: protein-metabolite associations by manual literature curation
Measurement: association by literature curation

Genes (26):
LPL, LIPC, DGAT1, PNLIP, PLB1, PNLIPRP3, PNPLA2, CEL, CES1, PLIN4, DGAT2, P4HB, PNPLA4, MGLL, LIPE, MOGAT2, PNPLA3, LIPF, MOGAT1, APOC2, MTTP, MOGAT3, PNLIPRP2, GPAT3, LIPG,
PNLIPRP1

Gene set: TG(15:0/20:1(11Z)/14:0)[iso6]
Link: http://www.hmdb.ca/metabolites/HMDB11713
